Organism: Mus musculus
Source: Enrichr library miRTarBase 2017
Set type: experimentally supported targets of a microRNA
Resource: http://mirtarbase.mbc.nctu.edu.tw/

Genes (18):
Lin28a, Ifnar1, Acvr1b, ZNF444, Armc2, Fbxl14, Gnl3l, Nup214, Il13, Trim71, Il6, Nf2, Atp2b2, Hmga1, Hoxa9, Meis2, Msi2, Anapc2

Gene list: mmu-let-7a-5p
